Organism: Candida parapsilosis CDC317
Source: Gene Ontology annotations
Aspect: biological process
Evidence codes: IEA electronic annotation

Genes annotated directly (3):
- CPAR2_103020 (uncharacterized protein): acts upstream of or within, IEA
- CPAR2_203840 (uncharacterized protein): acts upstream of or within, IEA
- CPAR2_702860 (uncharacterized protein): acts upstream of or within, IEA

GO term: post-chaperonin tubulin folding pathway
Completion of folding of alpha- and beta-tubulin; takes place subsequent to chaperonin-mediated partial folding; mediated by a complex of folding cofactors.
Identifier: GO:0007023
Parent terms: is a tubulin complex assembly
